Organism: Rattus norvegicus
Source: Gene Ontology annotations
Aspect: biological process
Evidence codes: IEA electronic annotation; ISO sequence orthology; ISS sequence or structural similarity

Genes annotated directly (2):
- Iqub (IQ motif and ubiquitin domain containing): involved in, ISS; IEA; ISO
- Pmp22 (peripheral myelin protein 22): acts upstream of or within, ISO

GO term: mating
The pairwise union of individuals for the purpose of sexual reproduction, ultimately resulting in the formation of zygotes.
Identifier: GO:0007618
Parent terms: is a multi-organism reproductive process; part of sexual reproduction
